# positive regulation of TORC2 signaling

Organism: Drosophila melanogaster
Source: Gene Ontology annotations
Aspect: biological process
Evidence codes: IBA biological aspect of ancestor; IGI genetic interaction; IMP mutant phenotype

Any process that activates or increases the frequency, rate or extent of TORC2 signaling.

Genes annotated directly (3):
- Duba (Deubiquitinating enzyme A): involved in, IBA
- Tsc1 (Tsc1): involved in, IMP PMID:16627617; IGI with gig PMID:22493059
- gig (gigas): involved in, IMP PMID:16627617; IGI with Tsc1 PMID:22493059

Identifier: GO:1904515
Synonyms: positive regulation of TORC2 signal transduction; up regulation of TORC2 signal transduction; up regulation of TORC2 signaling; up-regulation of TORC2 signal transduction; up-regulation of TORC2 signaling; upregulation of TORC2 signal transduction
Parent terms: is a positive regulation of TOR signaling; is a regulation of TORC2 signaling
Regulates: positively regulates TORC2 signaling
